Organism: Homo sapiens
Source: Harmonizome dataset GeneRIF Biological Term Annotations
Set type: biological term
Association: gene-biological term associations from literature-supported statements describing functions of genes
Measurement: association by literature curation

Genes (55):
- ABCA4 (ATP binding cassette subfamily A member 4)
- AHNAK (AHNAK nucleoprotein)
- AIPL1 (AIP like 1 HSP90 co-chaperone)
- ANXA1 (annexin A1)
- ANXA2 (annexin A2)
- AQP1 (aquaporin 1 (Colton blood group))
- AQP4 (aquaporin 4)
- CAPN3 (calpain 3)
- CHST6 (carbohydrate sulfotransferase 6)
- CMYA5 (cardiomyopathy associated 5)
- CNGA3 (cyclic nucleotide gated channel subunit alpha 3)
- CRB1 (crumbs cell polarity complex component 1)
- CRB2 (crumbs cell polarity complex component 2)
- CRX (cone-rod homeobox)
- CXCL8 (C-X-C motif chemokine ligand 8)
- DAG1 (dystroglycan 1)
- DMD (dystrophin)
- DMPK (DM1 protein kinase)
- DYSF (dysferlin)
- FGF21 (fibroblast growth factor 21)
- FHL1 (four and a half LIM domains 1)
- FKRP (fukutin related protein)
- FKTN (fukutin)
- FLNC (filamin C)
- GMPPB (GDP-mannose pyrophosphorylase B)
- GSN (gelsolin)
- GUCY2D (guanylate cyclase 2D, retinal)
- IL1B (interleukin 1 beta)
- IL6 (interleukin 6)
- IMPG1 (interphotoreceptor matrix proteoglycan 1)
- ITM2B (integral membrane protein 2B)
- KTN1 (kinectin 1)
- LAMA2 (laminin subunit alpha 2)
- LDB3 (LIM domain binding 3)
- LMNA (lamin A/C)
- LTB (lymphotoxin beta)
- MYOZ1 (myozenin 1)
- NMNAT1 (nicotinamide nucleotide adenylyltransferase 1)
- OTX2 (orthodenticle homeobox 2)
- PITX2 (paired like homeodomain 2)
- POMK (protein O-mannose kinase)
- POSTN (periostin)
- PRPH2 (peripherin 2)
- RBP1 (retinol binding protein 1)
- RBP3 (retinol binding protein 3)
- RD3 (RD3 regulator of GUCY2D)
- RDH12 (retinol dehydrogenase 12)
- RGR (retinal G protein coupled receptor)
- SFRP1 (secreted frizzled related protein 1)
- SHOX (SHOX homeobox)
- TGFB1 (transforming growth factor beta 1)
- TGFBI (transforming growth factor beta induced)
- TNNT3 (troponin T3, fast skeletal type)
- TNPO3 (transportin 3)
- TTN (titin)

Set: dystrophies
